# keratinocyte development

Organism: Sus scrofa
Source: Gene Ontology annotations
Aspect: biological process
Evidence codes: IEA electronic annotation

The process whose specific outcome is the progression of a keratinocyte over time, from its formation to the mature structure.

Genes annotated directly (3):
- EXPH5 (exophilin 5): involved in, IEA
- IFT22 (intraflagellar transport 22): involved in, IEA
- KDF1 (keratinocyte differentiation factor 1): involved in, IEA

Further genes annotated to more specific terms (2):
ABCA12 CDSN

Identifier: GO:0003334
Parent terms: is a epithelial cell development; part of keratinocyte differentiation
Child terms with annotated genes: corneocyte development (2)
